Kinase: MAP4K5 (mitogen-activated protein kinase kinase kinase kinase 5)
Species: Homo sapiens
Database: KEA3, ARCHS4.coexp library
Content: genes co-expressed with the kinase across public RNA-seq samples

Co-expressed genes (300):
AADACL2, ABI2, ABLIM3, ACRBP, ACVR1, ADAM32, ADAM9, AFAP1, AFF4, ALOX12, ANKIB1, ANKRD28, ANO6, AQP10, ARHGAP18, ARHGAP21, ARHGAP6, ARHGEF12, ARMCX3, ASAP1, ASTN2, ATRX, BEND2, BLTP1, BMP6,
CABP5, CALD1, CALHM5, CAMSAP2, CAVIN2, CCDC14, CCDC144A, CCDC169, CCDC175, CCDC88A, CCDC92, CCT6A3P, CDC14B, CDH11, CEP170, CFAP161, CFAP69, CHD9, CLCN3, CLEC1B, CLIC4, CLIP1, CMTM5, COL12A1, CORO1C,
CPEB2, CRIM1, CTDSPL, CXCR2P1, DAB2, DAPP1, DDHD1, DDX11L10, DDX11L2, DDX11L9, DLC1, DLG1, DMAC2L, DNAJC10, DNM3, DOCK7, DPY19L3, DSEL, DST, E2F6P4, EHD3, EIF4G3, ELK3, ELOVL7, ENDOD1,
ENKUR, ERBIN, ESAM, F13A1, F2R, FAM228B, FAXDC2, FBN1, FER, FERMT2, FRK, FRMD3, FRMD6, FSIP2, FSTL1, GFI1B, GGTA1P, GMPR, GNAI1, GNG11, GNG12, GP1BA, GP1BB, GP6, GP9,
GPR137C, GPX8, GRAP2, GRIK2, GSTA6P, GUCY1B1, H2AC6, HACD4, HOOK3, HSPA8P17, IL6ST, INTU, ITGA11, ITGA2B, ITGAV, ITGB1, ITGB3, JAM3, KCNV1, KCTD20, KIDINS220, KIF13A, KIF28P, KIF2A, KIF5B,
LEPROT, LGALS12, LGALSL, LIMS1, LIMS3, LOX, LPP, LRP12, LTBP1, LY6G6F, MACF1, MAN2A1, MAP3K7CL, MAPK8, MARCHF2, MAX, MBD5, MBNL1, MBNL2, MBOAT2, MCUR1, METTL21EP, MFAP3L, MFSD2B, MIPOL1,
MIR1199, MKLN1, MLH3, MMD, MPDZ, MSANTD3, MSRB3, MTRNR2L12, MYEF2, MYLK, NAT8B, NAV1, NAV3, NCKAP1, NEDD4, NEK7, NEXN, NFAT5, NPTN, NT5C3A, NT5M, NXNL2, ODF2L, OPA1, PARVA,
PCDH9, PCGF5, PCM1, PCMTD1, PCMTD2, PDE5A, PDGFC, PEAK1, PEAR1, PF4, PF4V1, PGAP1, PGRMC1, PHF20L1, PIP4P2, PKD2, PLA2G12A, PLAAT1, PLOD2, PPBP, PPBPP2, PRKAR2B, PTCRA, PTGS1, PTK2,
PTP4A2P2, PTPN12, PTPRK, PUS7L, PXDN, QKI, RAB11A, RAB23, RAB27B, RAB6A, RBFOX2, REV3L, RGS10, RGS18, RGS6, RHOBTB1, RIOK3, RNF11, ROCK2, RPAP2, RPL23AP7, RRM2P3, RSU1, RUFY1, RUFY2,
SAMD14, SAV1, SBSPON, SCGB1C1, SCGB1C2, SCLT1, SEC14L5, SECISBP2L, SELP, SEPTIN11, SEPTIN7, SESTD1, SFT2D2, SH3BGRL2, SH3TC2, SHPRH, SLC24A3, SLFN14, SLK, SLMAP, SMIM5, SMOX, SMURF2, SNCA, SPAG9,
SPARC, SPATA6L, SPOCD1, SPX, SRD5A1, SYTL4, TAL1, TAOK1, TBC1D15, TBC1D23, TEAD1, TGFB1I1, TIGD1, TJP1, TMEM212, TMEM40, TMEM45A, TMEM91, TMOD3, TPM4, TRAPPC3L, TREML1, TRIM2, TRIM40, TRIM58,
TRIO, TSC22D1, TSPAN33, TTC3, TTC7B, TTLL7, TUBA8, TUBB1, TWSG1, UBE2H, UGGT2, USP33, VCL, VPS13C, WDFY3, WHAMMP2, WHAMMP3, XK, YOD1, ZNF185, ZNF280D, ZNF292, ZNF37A, ZNF542P, ZSCAN30
